# glycogen storage disease VII

Organism: Rattus norvegicus
Source: Rat Genome Database disease ontology annotations
Evidence codes: ISO sequence orthology; ISS sequence or structural similarity

A glycogen storage disease that is characterized by exercise intolerance, muscle cramping, exertional myopathy, and compensated hemolysis and that has material basis in homozygous or compound heterozygous mutation in the PFKM gene, which encodes muscle phosphofructokinase, on chromosome 12q13.

Genes annotated directly (2):
- Hif1a (hypoxia inducible factor 1 subunit alpha): ISS from MouseDO
- Pfkm (phosphofructokinase, muscle): ISO from OMIM; ISO PMID:1533013; ISO from ClinVar PMID:16199547; 2 more

Identifier: DOID:11721
Synonyms: glycogenosis 7; Glycogen storage disease 7; glycogen storage disease type VII; GSD7; GSD VII; muscle phosphofructokinase deficiencies
Parent terms: is a autosomal recessive disease; is a glycogen storage disease; is a muscular dystrophy
